WRKY65 binding targets (part 2 of 2)
Arabidopsis thaliana, Plant Cistrome DAP-seq (O'Malley et al. 2016)

Family: WRKY
Product: WRKY DNA-binding protein 65
GEO sample: GSM1925730
Assay: DAP-seq on native, methylated leaf genomic DNA
Peaks: 8935
Target rule: peak summit from 1,000 bp upstream to 200 bp downstream of the gene start

Genes with a peak near their start, continued:
AT4G14615, AT4G14819, AT4G15053, AT4G15070, AT4G15150, AT4G15270, AT4G15563, AT4G15670, AT4G15740, AT4G16050, AT4G16141, AT4G16162, AT4G16180, AT4G16190, AT4G16195, AT4G16235, AT4G16355, AT4G16400, AT4G16470, AT4G16475, AT4G16500, AT4G16510, AT4G16530, AT4G16563, AT4G16630,
AT4G16650, AT4G16710, AT4G16800, AT4G16840, AT4G17100, AT4G17150, AT4G17280, AT4G17590, AT4G17700, AT4G17940, AT4G17998, AT4G18000, AT4G18205, AT4G18250, AT4G18460, AT4G18465, AT4G18501, AT4G18670, AT4G18900, AT4G19095, AT4G19220, AT4G19370, AT4G19460, AT4G19520, AT4G19860,
AT4G19865, AT4G19925, AT4G19970, AT4G19985, AT4G20000, AT4G20080, AT4G20100, AT4G20430, AT4G20460, AT4G20470, AT4G20770, AT4G20920, AT4G21140, AT4G21170, AT4G21240, AT4G21366, AT4G21720, AT4G22030, AT4G22230, AT4G22285, AT4G22305, AT4G22310, AT4G22470, AT4G22530, AT4G22620,
AT4G22640, AT4G22650, AT4G22754, AT4G22840, AT4G22850, AT4G22870, AT4G22980, AT4G23330, AT4G23460, AT4G23470, AT4G23510, AT4G23515, AT4G23520, AT4G23610, AT4G23720, AT4G23740, AT4G23860, AT4G23970, AT4G24050, AT4G24070, AT4G24090, AT4G24160, AT4G24231, AT4G24290, AT4G24300,
AT4G24310, AT4G24320, AT4G24644, AT4G24710, AT4G24780, AT4G25020, AT4G25030, AT4G25160, AT4G25170, AT4G25370, AT4G25390, AT4G25580, AT4G25719, AT4G25740, AT4G25920, AT4G26055, AT4G26190, AT4G26380, AT4G26480, AT4G26550, AT4G26770, AT4G26880, AT4G26940, AT4G27120, AT4G27190,
AT4G27300, AT4G27510, AT4G27620, AT4G27640, AT4G27657, AT4G27700, AT4G27740, AT4G27745, AT4G27810, AT4G27840, AT4G27850, AT4G27852, AT4G28150, AT4G28160, AT4G28290, AT4G28380, AT4G28420, AT4G28440, AT4G28703, AT4G28706, AT4G29260, AT4G29490, AT4G30020, AT4G30150, AT4G30490,
AT4G30640, AT4G30650, AT4G30880, AT4G31000, AT4G31130, AT4G31136, AT4G31200, AT4G31210, AT4G31460, AT4G31650, AT4G31760, AT4G31875, AT4G31930, AT4G31960, AT4G31985, AT4G32000, AT4G32060, AT4G32360, AT4G32390, AT4G32460, AT4G32765, AT4G32870, AT4G32924, AT4G32970, AT4G33060,
AT4G33080, AT4G33100, AT4G33540, AT4G33560, AT4G33590, AT4G33620, AT4G33760, AT4G33820, AT4G33830, AT4G33910, AT4G33985, AT4G34150, AT4G34170, AT4G34180, AT4G34420, AT4G34480, AT4G34550, AT4G34630, AT4G34730, AT4G34880, AT4G35070, AT4G35720, AT4G36010, AT4G36140, AT4G36150,
AT4G36197, AT4G36210, AT4G36390, AT4G36500, AT4G36510, AT4G36660, AT4G36700, AT4G36750, AT4G36945, AT4G36960, AT4G37100, AT4G37180, AT4G37550, AT4G37700, AT4G38060, AT4G38140, AT4G38260, AT4G38350, AT4G38480, AT4G38540, AT4G38545, AT4G38550, AT4G38820, AT4G39230, AT4G39235,
AT4G39670, AT4G39838, AT4G39952, AT4G40011, AT4G40020, AT4G40065, AT5G01110, AT5G01130, AT5G01350, AT5G01570, AT5G01670, AT5G01732, AT5G01750, AT5G01890, AT5G01960, AT5G02530, AT5G02670, AT5G02680, AT5G02815, AT5G03320, AT5G03360, AT5G03370, AT5G03380, AT5G03390, AT5G03430,
AT5G03495, AT5G03700, AT5G03905, AT5G04730, AT5G04760, AT5G04780, AT5G04830, AT5G04840, AT5G05113, AT5G05120, AT5G05190, AT5G05230, AT5G05300, AT5G05310, AT5G05330, AT5G05400, AT5G05598, AT5G06125, AT5G06190, AT5G06330, AT5G06400, AT5G06480, AT5G06490, AT5G06540, AT5G06660,
AT5G06740, AT5G06990, AT5G07135, AT5G07150, AT5G07360, AT5G07650, AT5G07740, AT5G07770, AT5G07950, AT5G08310, AT5G08450, AT5G08460, AT5G08480, AT5G08520, AT5G08660, AT5G09630, AT5G10130, AT5G10150, AT5G10310, AT5G10340, AT5G10504, AT5G10530, AT5G10540, AT5G10560, AT5G10605,
AT5G10690, AT5G10695, AT5G10740, AT5G10745, AT5G10820, AT5G10830, AT5G10890, AT5G11130, AT5G11220, AT5G11250, AT5G11290, AT5G11325, AT5G11620, AT5G11830, AT5G11880, AT5G11940, AT5G11970, AT5G12110, AT5G12120, AT5G12300, AT5G12340, AT5G13440, AT5G13890, AT5G13940, AT5G13950,
AT5G13970, AT5G14020, AT5G14030, AT5G14230, AT5G14430, AT5G14700, AT5G14710, AT5G14730, AT5G14850, AT5G14860, AT5G14980, AT5G15030, AT5G15240, AT5G15260, AT5G15265, AT5G15845, AT5G15980, AT5G16070, AT5G16110, AT5G16140, AT5G16170, AT5G16210, AT5G16375, AT5G16470, AT5G16800,
AT5G16810, AT5G16870, AT5G16880, AT5G17110, AT5G17150, AT5G17165, AT5G17680, AT5G18210, AT5G18360, AT5G18370, AT5G18500, AT5G18630, AT5G18661, AT5G19172, AT5G19230, AT5G19300, AT5G19350, AT5G19390, AT5G19680, AT5G19750, AT5G19860, AT5G20050, AT5G20060, AT5G20370, AT5G20940,
AT5G21090, AT5G22070, AT5G22270, AT5G22460, AT5G22560, AT5G22680, AT5G22690, AT5G22780, AT5G22890, AT5G22920, AT5G23340, AT5G23520, AT5G23900, AT5G23903, AT5G23989, AT5G24040, AT5G24070, AT5G24240, AT5G24250, AT5G24316, AT5G24610, AT5G25050, AT5G25080, AT5G25260, AT5G25340,
AT5G25422, AT5G25440, AT5G25450, AT5G25470, AT5G25530, AT5G25640, AT5G25770, AT5G25820, AT5G25860, AT5G25920, AT5G25930, AT5G25970, AT5G26050, AT5G26180, AT5G27010, AT5G27020, AT5G27490, AT5G27495, AT5G28000, AT5G28320, AT5G28630, AT5G28660, AT5G28823, AT5G28931, AT5G32450,
AT5G35526, AT5G35560, AT5G36925, AT5G36930, AT5G37210, AT5G37230, AT5G37450, AT5G37480, AT5G37485, AT5G37490, AT5G37980, AT5G38210, AT5G38212, AT5G38250, AT5G38270, AT5G38440, AT5G38600, AT5G38610, AT5G38900, AT5G38910, AT5G38990, AT5G39000, AT5G39020, AT5G39090, AT5G39580,
AT5G39581, AT5G39770, AT5G39990, AT5G40090, AT5G40100, AT5G40348, AT5G40510, AT5G40590, AT5G40595, AT5G40680, AT5G40690, AT5G40800, AT5G40855, AT5G40860, AT5G41100, AT5G41170, AT5G41280, AT5G41300, AT5G41660, AT5G41685, AT5G41720, AT5G41740, AT5G41860, AT5G42010, AT5G42325,
AT5G42330, AT5G42420, AT5G42430, AT5G42440, AT5G42765, AT5G42770, AT5G42785, AT5G42840, AT5G43100, AT5G43175, AT5G43211, AT5G43960, AT5G44065, AT5G44090, AT5G44290, AT5G44375, AT5G44380, AT5G44400, AT5G44470, AT5G44568, AT5G44575, AT5G44585, AT5G44600, AT5G44660, AT5G44820,
AT5G44910, AT5G44920, AT5G44970, AT5G44990, AT5G45000, AT5G45060, AT5G45240, AT5G45440, AT5G45510, AT5G45660, AT5G45670, AT5G45760, AT5G45840, AT5G46070, AT5G46260, AT5G46510, AT5G46950, AT5G46960, AT5G47229, AT5G47730, AT5G47740, AT5G47860, AT5G47980, AT5G48140, AT5G48175,
AT5G48440, AT5G48500, AT5G48540, AT5G48560, AT5G48605, AT5G48640, AT5G48650, AT5G48657, AT5G48660, AT5G48770, AT5G48780, AT5G49555, AT5G49680, AT5G49760, AT5G49920, AT5G50030, AT5G50136, AT5G50140, AT5G50880, AT5G50890, AT5G51160, AT5G51180, AT5G51270, AT5G51300, AT5G51340,
AT5G51380, AT5G51400, AT5G51410, AT5G51510, AT5G51590, AT5G51620, AT5G51680, AT5G51730, AT5G51800, AT5G51830, AT5G52530, AT5G52800, AT5G52810, AT5G52815, AT5G52820, AT5G52840, AT5G52965, AT5G52970, AT5G53030, AT5G53050, AT5G53110, AT5G53260, AT5G53486, AT5G53592, AT5G53990,
AT5G54062, AT5G54170, AT5G54220, AT5G54240, AT5G54370, AT5G54460, AT5G54620, AT5G54720, AT5G54760, AT5G54780, AT5G54860, AT5G55055, AT5G55060, AT5G55100, AT5G55131, AT5G55132, AT5G55150, AT5G55350, AT5G55440, AT5G55560, AT5G55600, AT5G55610, AT5G55790, AT5G55860, AT5G56350,
AT5G56452, AT5G56610, AT5G57230, AT5G57400, AT5G57500, AT5G57510, AT5G57535, AT5G57700, AT5G57750, AT5G57790, AT5G57960, AT5G58000, AT5G58450, AT5G58660, AT5G58720, AT5G58740, AT5G58750, AT5G58800, AT5G59170, AT5G59260, AT5G59270, AT5G59330, AT5G59350, AT5G59410, AT5G59500,
AT5G59650, AT5G59680, AT5G59990, AT5G60260, AT5G60270, AT5G60280, AT5G60310, AT5G60320, AT5G60390, AT5G60400, AT5G60530, AT5G60615, AT5G60710, AT5G60750, AT5G61550, AT5G61560, AT5G61990, AT5G62140, AT5G62150, AT5G62260, AT5G62420, AT5G62770, AT5G62930, AT5G63080, AT5G63085,
AT5G63168, AT5G63180, AT5G63195, AT5G63200, AT5G63340, AT5G63490, AT5G63500, AT5G63900, AT5G64100, AT5G64120, AT5G64180, AT5G64540, AT5G64541, AT5G64590, AT5G64830, AT5G64850, AT5G65130, AT5G65166, AT5G65180, AT5G65490, AT5G65495, AT5G65500, AT5G65533, AT5G65535, AT5G65540,
AT5G65980, AT5G66090, AT5G66240, AT5G66270, AT5G66390, AT5G66480, AT5G66490, AT5G66500, AT5G66530, AT5G66675, AT5G66790, AT5G67010, AT5G67020, AT5G67410, AT5G67411, AT5G67490, AT5G67630, AT5MAT, ATAUX2-11, ATB' GAMMA, ATCHX8, ATCS, ATECP31, ATERDJ2B, ATG2,
ATG8G, ATG8H, ATGLR1.2, ATHAL3B, ATHM2, ATL15, ATL2, ATM1, ATM2, ATMND1, ATPMEPCRC, ATPQ, ATR2, ATS1, ATSAC1B, ATSYTF, AUG1, AZG2, BAK1, BAM7, BAP2, BCA6, BETAG4, BFT, BG1,
BGAL12, BGAL16, BGAL17, BGLU27, BGLU7, BHLH100, BIA1, BIK1, BIP2, BME3, BOR1, BPEp, BRIZ1, BSK1, BSK10, BSK7, BSL1, BSU1, BXL3, BZIP17, bZIP2, BZIP60, CAD1, CAD6, CAD9,
CAF1b, CAM2, CAM3, CAM9, CAMS1, Cand1, Cand6, CARA, CARB, CASP4, CAT2, CAX4, CAX5, CB5-C, CBL6, CBL7, CBP60G, CCB4, CCP3, CCR1, CCR2, CCR4, CCX4, CDC45, CDPK19,
CDPK6, CEN2, CER2, CER7, CERK1, CES101, CESA5, CFM2, CGL1, CHI, CHIA, CHR1, CHR17, CHX16, CHX17, CHX20, CHX6A, CHX9, CID5, CIPK13, CIPK21, CK1, CKB3, ckl4, CLE1,
CLE13, CLE17, CLE18, CLE41, CLE43, CLPP5, CLPP6, CLT1, CLV1, CML37, CNBT1, CNGC17, CNGC3, CNGC8, CNX5, CO, COPT6, COS1, CP1, CP12-1, CPC, CPI1, CPK2, CPK22, CPK31,
CPK6, CPK9, CR4, CRCK3, CRK10, CRK11, CRK13, CRK14, CRK18, CRK19, CRK2, CRK23, CRK24, CRK25, CRK26, CRK3, CRK31, CRK34, CRK38, CRK5, CRK6, CSD2, CSLA02, CSLB01, CSLC5,
CSN5B, CTEXP, CTF2B, CUC3, CW9, CXE13, CXE20, CYCA2;3, CYCB2;2, CYCB2;4, CYCD2;1, CYCD3;3, CYP59, CYP704A2, CYP705A12, CYP705A13, CYP705A2, CYP705A20, CYP705A22, CYP705A23, CYP705A25, CYP705A28, CYP705A33, CYP705A6, CYP705A9,
CYP708A3, CYP709B3, CYP718, CYP71B14, CYP71B2, CYP71B26, CYP71B30P, CYP71B32, CYP71B7, CYP721A1, CYP76C7, CYP77A6, CYP78A8, CYP81D3, CYP81D5, CYP81D7, CYP81D8, CYP81K1, CYP81K2, CYP82C2, CYP82C3, CYP82C4, CYP83B1, CYP86A2, CYP96A13,
CYP96A15, CYP96A5, CYSB, CYSC1, D2HGDH, DABB1, DAF1, DAR6, DAR7, DCL1, DCP5, DDI1, DEG5, DEL3, DFR, DG1, DGK2, DHAR3, DIN10, DL1B, DL1C, DLAH, DOF4.7, DPMS1, DRIP1,
DRT101, DTA4, DUO1, DUR3, ECA2, ECHIA, EDA11, EDA18, EDA21, EDA3, EDA36, EDA39, EDA8, EDL3, EDS5, EIF4B1, ELF4, ELF4-L1, ELF4-L4, ELF5A-3, EM1, emb1027, EMB1290, emb1513, EMB1687,
emb1967, emb2739, EMB2744, emb2746, EMB2766, EMB2768, EMB2788, EMB3123, EMB3137, EMB3147, ENGase85A, ENODL5, ENODL9, ENP, ENT1, EP1, EP3, EPC1, EPF1, ERCC1, ERF14, ERF53, ERO1, ERO2, ERS,
ESP, ETG1, EXL7, EXLA3, EXO70C2, EXO70F1, EXO70H1, EXO70H2, EXPB1, FBH1, FBW2, FCLY, FD3, FDM1, FEY, FH19, FH4, FH8, FKF1, FLA14, FLS4, FMO GS-OX5, FOLK, FQR1, FRD3,
FRK1, FRO3, FRS4, FRU, FUS3, FUT10, FUT4, G3Pp3, G6PD4, GA2OX4, GAMMA CAL1, GAMMA-H2AX, GAT1_2.1, GATA13, GATA14, GATA16, GATA3, GAUT6, GAUT7, GB1, GBF1, GCL2, GCS1, GDPD5, GER1,
GER2, GGPS4, GH3.17, GH3.3, GH3.9, GH9B1, GH9B16, GH9B17, GH9B6, GIL1, GL22, GL3, GLB1, GLP5, GLR1.1, GLR1.3, GLR2.1, GLR2.3, GLR2.5, GLR3.3, GLY3, GMD1, GMII, GNA1, GONST4,
GOS11, GOX3, GPAT1, GPAT9, GPCR, GRF7, GRP14, GRP19, GRX480, GS2, GSA1, GSL09, GSO1, GSTT3, GSTU10, GSTU22, GSTU28, GSTU3, GSTU5, GSTU8, GSTZ1, GTR1, GTR2, GUT2, HA7,
HAC4, HAC5, HAE, HAG2, HAOX1, HAP6, HAT3, HB-7, HB18, HB23, HB24, HB25, HB26, HB4, HBP5, HCEF1, HCF107, HD1, HDA15, HDA7, HDG1, HEMA2, hemb2, HEME1, HEMG2,
HINT4, HIT1, HLECRK, HMG1, HMT-1, HO3, HO4, HOL2, HR3, HR4, HRGP1, HRS1, HSL1, HSP17.6A, HVA22G, HVA22J, HXK1, HXK2, HYD1, I-2, IAA14, IAA2, IAA30, IBS1, ICK3,
IDD1, IDH2, IDL1, IDL3, IGMT2, IIL1, IKU2, ILL3, ILR2, INT3, IOS1, IP5PII, iPGAM2, IPK1, IPK2a, IPP2, IQD18, IRE1A, IRT1, IRX1, IRX15-L, ISU1, IWS1, JAZ1, KAC1,
KAT3, KCS20, Kin3, KOR2, KPL, KT1, KU70, KU80, KUP7, KUP9, LAC10, LAC13, LAC17, LACS3, LACS4, LAG13, LBD26, LBD35, LCD, LCR12, LCR29, LCR36, LCR38, LCR39, LCR43,
LCR48, LCR6, LCR60, LCR61, LCR63, LCV3, LDOX, LEA, LEA14, LEA3, LECRKA4.1, LECRKA4.3, LHT7, LigB, LIP1, LOG3, LOG4, LOH1, LOL2, LOV1, LOX3, LOX6, LPA1, LPPepsilon1, LPR1,
LpxD1, LQY1, LRL2, LSF1, LTP12, LUH, LUL3, LUL4, LUT2, LYK2, LYK4, LYK5, LYM2, LYM3, MAP1B, MAP65-2, MAPKKK14, MAPKKK5, MC2, MC7, MEA, MED6, MEE39, MEE4, MEE44,
MEF3, MEK1, MES14, MGH3, MGT5, MIF3, MIPS3, MIR157c, MIR166e, MIR168b, MIR169e, MIR319a, MIR391, MIR395f, MIR399a, MIR778, MIR829, MIR860, MIR870, MIZ1, MKK2, MKK4, MKK8, MKS1, MLO12,
MLO14, MLO15, MLO2, MLO7, MMD1, MMZ2, MORF4, MOT1, MPK11, MPK17, MPK2, MPK6, MPPBETA, MRPL11, MS2, MSRB2, MTHFR1, mtHsc70-1, MTM2, MTP11, MUM2, MUR4, MVD1, MYB1, MYB10,
MYB102, MYB107, MYB108, MYB119, MYB12, MYB120, MYB16, MYB19, MYB2, MYB23, MYB25, MYB3R-3, MYB4, MYB41, MYB4R1, MYB61, MYB80, MYB98, NAC001, NAC005, NAC020, NAC032, NAC044, NAC052, NAC070,
NAC101, NAC102, NAC105, NADP-ME4, NAK, NAXT1, NDF5, NDL2, NDT1, NEK4, NF-YB12, NF-YC8, NFU1, NGA1, NHL8, NHO1, NiaP, NIP2;1, NIP3;1, NIP4;1, NIP4;2, NIP5;1, NIP6;1, NIT3, NodGS,
NOXY2, NP1, NPC1, NPL41, NPR1, NPR4, NPY5, NRPB12, NRPB5, NS1, NSL1, NTMC2T4, NTT1, NUC-L2, NUDT20, NUDT5, NUDX1, NUDX25, NUDX27, NVL, NYE1, OASA2, OASB, OBE1, OCT2,
OCT6, OFP16, OFP4, OFP8, OGG1, OPCL1, OPT6, ORP1A, ORP3C, ORP4A, OSB3, OTP86, OVA5, OWL1, p24delta5, P4H2, P5CS2, PA200, PAB2, PAKRP1, PAM68, PANK2, PAO3, PAP1, PAP7,
PAP9, PARG2, PAT1, PBA1, PBCP, PBL1, PCB2, PCN, PCS2, PDAT, PDE149, PDE312, PDE334, PDE337, PDF1.2c, PDF1.5, PDIL1-2, PDIL1-3, PDK, PDLP4, PDS3, PDV1, PDX2, PE11, pEARLI4,
PEN2, PEN3, PEP7, PEPKR1, PER4, PER64, PERK9, PES2, PEX11A, PEX11D, PEX19-1, PGGT-I, PGIP1, PGLP2, PGM, PGR5-LIKE A, PGSIP3, PH1, PHB3, PHO2, PHS1, PHT1;1, PHT1;2, PHT1;3, PHT1;4,
PHT1;9, PHT3;2, PHT4;3, PHT4;6, PI4K GAMMA 1, PIP5K3, PIP5K9, PIRL1, PIRL2, PIRL6, PK1, PLC1, PLC9, PLDBETA1, PLDGAMMA3, PLL1, PLL2, PLL3, PLL5, PLR1, PME1, PME44, PMH2, PnsL2, PnsL4,
POD1, POLA2, Pol{lambda}, PP2-A3, PP2-A5, PP2-A7, PP2-A8, PP2-B2, PP2-B6, PP2A-2, PP2C5, PP2CG1, PP5.2, PPa4, PPC1, PPC4, PPD5, PPI2, PPX2, PR4, PRA1.A3, PRA1.G2, PRD3, PRL, PRN,
PROPEP3, PROT2, PRP4, PRP40A, PRR7, PRS3, PRX52, PSAD-2, PSBW, PSD1, PSD2, PSF2, PSK1, PSK3, PSK6, PSRP3/1, PSY1, PSY1R, PTAC13, PTAC15, PTAC3, PUB12, PUB14, PUB17, PUB22,
PUB23, PUB43, PUB54, PUM23, PUM6, PUP14, PUP17, PUP19, PUP8, PWP2, PYD2, PYL3, PYL7, PYRB, QSOX1, QWRF9, RAB8C, RABA1b, RABA1e, RABA5a, RABA6a, RABA6b, RABG3c, RABH1d, RABH1e,
RAC6, RALFL18, RALFL21, RALFL22, RALFL27, RALFL30, RALFL31, RANBP1, RAP2.7, RAPTOR2, RAV2, RBL6, RBOHD, RCD1, RDH2, RDUF1, RecQl3, RFC3, RFO1, RGF7, RGLG2, RGXT2, RHA1, RHC1A, RHD3,
RHF1A, RHL2, RHS19, RIN13, RIN3, RIN4, RK1, RK3, RKF1, RKP, RLK1, RLP13, RLP15, RLP16, RLP2, RLP22, RLP36, RLP38, RLP44, RLP46, RLP5, RLP51, RLP52, RLP9, RNR1,
ROL5, ROPGEF4, ROPGEF6, RPB5E, RPK1, RPL12-C, RPL24A, RPL4, RPM1, RPS15, rps15ab, RPS2, RPT2a, RPT6A, RR10, RRS1, RSH4, RTFL11, RTFL20, RTL1, RTV1, S6K2, SAC3B, SAE2, SAG20,
SAP10, SAPX, SARA1A, SAUL1, SAUR21, SAUR63, SCAR4, SCE1, SCL13, SCN1, SCPL15, scpl16, scpl18, SCPL19, scpl26, SCPL27, scpl29, SCPL49, SCRL12, SCRL9, SD2-5, SDH1-2, SDH2-3, SDR3, SDR5,
SEC, SEC14, SEC1B, SEF, SEP1, SERK5, SETH2, SGT1A, SHB1, SHI, SIB2, SIEL, SIG2, SIP1A, SK13, SK32, SKdZeta, sks4, SKS6, sks8, sks9, SLK1, SLP1, SLY2, SMC6A,
SmD3, SMP1, SNAP33, SNL6, SNOR37-2, SNX2b, SOBIR1, SOFL1, SOG1, SOL1, SP1L3, SP1L4, SPD1, SPHK1, SPHK2, SPI, SPL1, SPL12, SPPL4, SPS1F, SPT42, SPX4, SQD1, SRF5, SRS2,
SS3, STN7, STOP1, STP1, STP4, STT3A, STY8, SULTR1;1, SULTR1;2, SULTR3;1, SULTR3;2, SULTR3;5, SUMO3, SUN2, SUO, SUT2, SUVH4, SUVR1, SUVR2, SVL2, SWI3C, SWP, SYN1, SYP112, SYP121,
SYP125, SYP131, SYP42, SYP73, SYTD, SZF1, TAF2, TAF4B, TAG1, TAP46, TAS1C, TAT7, TBL15, TBL2, TBL21, TBL27, TBL30, TCP20, TCP4, TEJ, TET13, TH8, TH9, THH1, THO7,
TI1, TIP1, TIP4;1, TLP10, TLP9, TMKL1, TOM22-I, TOM22-V, TOP1BETA, TOP3A, TPP, TPR1, TRFL10, TRM3, TRX-M4, TRX2, TRX5, TSBtype2, TSD2, TSPO, TT10, TT12, TT2, TT8, TTA1,
TTL3, TTL4, TTR1, TUB5, Tudor1, U12, U2.2, U2.5, UBC25, UBC33, UBP11, UBP1B, UBP20, UCC2, UCP3, UF3GT, UGT71C5, UGT71D1, UGT72B3, UGT75B1, UGT76B1, UGT76C2, UGT84A1, UGT84A2, UKL2,
ULP1A, UMAMIT15, UMAMIT37, UPI, UPL1, UPS1, URE, USP, UTR1, UVH3, UVR8, UXS6, VAD1, VAMP725, VAP27-1, VCL1, VFB2, VGDH1, VIK, VMA10, VPS25, VPS26A, VPS45, VRN5, VSR5,
VSR6, VTC5, VTE1, WAG1, WAKL2, WAKL4, WAKL5, WAKL6, WAVH2, WDR5b, WHY1, WOL, WOX4, WRKY11, WRKY14, WRKY15, WRKY19, WRKY25, WRKY26, WRKY29, WRKY30, WRKY33, WRKY35, WRKY42, WRKY47,
WRKY50, WRKY53, WRKY55, WRKY58, WRKY7, WRKY72, WRKY8, WRKY9, XBAT34, XEG113, XGD1, XLG2, XRCC4, XT2, XTH12, XTH25, Y14, YDA, YLS8, YLS9, YSL3, YSL4, YSL7, YUC8, YUC9,
ZAC, ZAR1, ZAT11, ZIGA4, ZIP2, ZIP8, ZIP9, ZWI
